Organism: Homo sapiens
Source: Harmonizome dataset GeneRIF Biological Term Annotations
Set type: biological term
Association: gene-biological term associations from literature-supported statements describing functions of genes
Measurement: association by literature curation

Genes (63):
- CASP3 (caspase 3)
- RAPSN (receptor associated protein of the synapse)
- HTR2C (5-hydroxytryptamine receptor 2C)
- FYN (FYN proto-oncogene, Src family tyrosine kinase)
- SHANK3 (SH3 and multiple ankyrin repeat domains 3)
- CCR5 (C-C motif chemokine receptor 5)
- DLG2 (discs large MAGUK scaffold protein 2)
- BACE1 (beta-secretase 1)
- AGRN (agrin)
- KCNA3 (potassium voltage-gated channel subfamily A member 3)
- TACR2 (tachykinin receptor 2)
- GABRG1 (gamma-aminobutyric acid type A receptor subunit gamma1)
- SYNPO (synaptopodin)
- DBNL (drebrin like)
- UBE2I (ubiquitin conjugating enzyme E2 I)
- ARHGEF9 (Cdc42 guanine nucleotide exchange factor 9)
- HOMER1 (homer scaffold protein 1)
- NTN1 (netrin 1)
- HTR1B (5-hydroxytryptamine receptor 1B)
- GSK3B (glycogen synthase kinase 3 beta)
- DRD2 (dopamine receptor D2)
- GABRA1 (gamma-aminobutyric acid type A receptor subunit alpha1)
- RPA1 (replication protein A1)
- ICAM1 (intercellular adhesion molecule 1)
- BACE2 (beta-secretase 2)
- DLG4 (discs large MAGUK scaffold protein 4)
- MUSK (muscle associated receptor tyrosine kinase)
- GRIN1 (glutamate ionotropic receptor NMDA type subunit 1)
- MAPK3 (mitogen-activated protein kinase 3)
- AKAP5 (A-kinase anchoring protein 5)
- ADRA2A (adrenoceptor alpha 2A)
- DISC1 (DISC1 scaffold protein)
- GPHN (gephyrin)
- GRIN2A (glutamate ionotropic receptor NMDA type subunit 2A)
- HTR1A (5-hydroxytryptamine receptor 1A)
- GRM2 (glutamate metabotropic receptor 2)
- MAPT (microtubule associated protein tau)
- DTNBP1 (dystrobrevin binding protein 1)
- APP (amyloid beta precursor protein)
- PPA1 (inorganic pyrophosphatase 1)
- TOR1A (torsin family 1 member A)
- MAPK10 (mitogen-activated protein kinase 10)
- DNM3 (dynamin 3)
- PRF1 (perforin 1)
- GRIA3 (glutamate ionotropic receptor AMPA type subunit 3)
- MECP2 (methyl-CpG binding protein 2)
- DLGAP1 (DLG associated protein 1)
- SNAPIN (SNAP associated protein)
- LZTS3 (leucine zipper tumor suppressor family member 3)
- CREB1 (cAMP responsive element binding protein 1)
- STX4 (syntaxin 4)
- DSTN (destrin, actin depolymerizing factor)
- CADM1 (cell adhesion molecule 1)
- RECQL5 (RecQ like helicase 5)
- P2RY12 (purinergic receptor P2Y12)
- GABRG2 (gamma-aminobutyric acid type A receptor subunit gamma2)
- CAPN1 (calpain 1)
- GRIN2B (glutamate ionotropic receptor NMDA type subunit 2B)
- EEF1A1 (eukaryotic translation elongation factor 1 alpha 1)
- KCNA4 (potassium voltage-gated channel subfamily A member 4)
- NTRK2 (neurotrophic receptor tyrosine kinase 2)
- GFRA1 (GDNF family receptor alpha 1)
- GRM1 (glutamate metabotropic receptor 1)

Gene list: postsynaptic
